# GTP cyclohydrolase activity

Organism: Pseudomonas aeruginosa PAO1
Source: Gene Ontology annotations
Aspect: molecular function
Evidence codes: IBA biological aspect of ancestor; IEA electronic annotation

Catalysis of the hydrolysis of the imidazole ring of GTP, releasing formate. Two C-N bonds are hydrolyzed and the pentase unit is isomerized.

Genes annotated directly (1):
- PA5539 (GTP cyclohydrolase): enables, IEA; IBA

Further genes annotated to more specific terms (4):
folE1 folE2 ribA ribB

Identifier: GO:0003933
Parent terms: is a cyclohydrolase activity
Child terms with annotated genes: GTP cyclohydrolase I activity (3); GTP cyclohydrolase II activity (2)
